Transcription factor: ZIM2 (zinc finger imprinted 2)
Species: Homo sapiens
Database: ChEA3 tissue library, all tissues
Content: genes co-expressed with the factor in samples of this tissue

Co-expressed genes (300):
AKAP4, RP11-527L4.9, HSFY1P1, C2orf78, C21orf140, RP11-98J23.1, SPATA31A1, U51561.1, CRISP2, SPATA31C1, SOFU1, FSCB, SPATA31A5, TRIM42, RP11-384K6.6, TPD52L3, SOX30, SPATA31C2, CTAGE1, RP11-249L12.1, RP11-266L9.3, MS4A14, GTF2IP12, LRRC37A12P, TCP11,
UBE2U, RP11-1109M24.13, GTSF1L, LRTM3, LRRC74A, PRM2, RAD21L1, SPATA31A3, CALR3, CABS1, TEX55, TPPP2, SPPL2C, PRM1, PGK2, TBC1D3F, CTA-246H3.8, ODF1, ACSBG2, DUSP21, HMGB4, C3orf22, SPATA31D5P, RGS22, TXNDC2,
RP13-254B10.1, RNF148, KIF2B, IRGC, SPATA31A6, LRRC37A6P, TRMT5, OR7E104P, TEX44, DRICH1, SMCP, RP11-1379J22.7, CTC-441N14.4, HSFY2, EIF4BP8, ZNRF4, RP11-24M17.5, RP11-848G14.5, TMCO2, RP5-1042K10.12, C9orf50, AKNAD1, C11orf42, TEX56P, RNF133,
RP11-798K23.3, PRNT, CCDC188, SPATA3, C16orf78, TBATA, AC130709.1, RGPD3, NSUN4, ACTL7A, C20orf173, SPATA31D1, ASB12, RP11-360D2.1, UBQLNL, CAPZA3, DNAJB7, SPATA31E1, CCDC54, SPATC1, GARIN3, BPIFA3, TBC1D28, SPATA31F2P, RP11-162O14.1,
RP11-162O14.2, RP11-613H2.1, TSSK3, CIMAP1D, TSSK6, TSKS, RP11-526D8.7, RNF151, OR11K1P, SPATA31F1, SPACA4, RP4-816N1.8, SRRM5, GARIN6, HSFY1, PRSS54, DCDC2C, GOLGA8T, LRRC37A3, DNAJB8, SSMEM1, RP11-566K19.5, OR2H1, FNDC8, GARIN1B,
SPZ1, RP11-114H24.2, CPAP, ALMS1, PHF7, RP11-404K5.2, TEKT5, RNASEH1P2, TMCO5B, SUMO1P1, NPHS2, TSPAN16, RP11-486O13.5, TMEM191A, TNP1, TMEM31, PRM3, ACTL7B, SAXO1, GPR18, H1-7, MEIOC, CH507-42P11.2, PPP1R2C, GTF2IP20,
OVOS2P, AXDND1, COX8C, ACTRT2, DBIL5P, PRSS37, SPATA12, C10orf120, TBC1D3P1, ANKRD20A10P, ACKR5, UBL4B, SPEM2, TSSK2, OR7E156P, RP11-505K9.4, MROH5, TTLL8, C10orf62, NEFHP1, FAM209B, FAM209A, PRR30, SMKR1, GIGYF2,
SPANXN1, RP11-91K8.4, LRRC37A9P, NPIPB7, LELP1, ADAM6, GXYLT1P3, GARIN5B, HOMER2P1, BOD1L2, SPATA31D3, UBQLN3, RP11-457D20.2, GOLGA6D, C20orf141, ETNK2, GOLGA6B, RP11-1023L17.2, ANO2, RNASE11, CFAP144P1, OR5E1P, NPIPB6, GOLGA8O, DNAJC4,
SPANXN5, RP11-726G1.1, RP11-104H15.12, GOLGA6A, GARIN2, SEPTIN4, TBC1D26, FAM187B, LRRC37A4P, FAM220A, SPMIP4, RP11-727F15.14, RP11-402G3.5, EQTN, EVX1, RP11-823P9.3, ELOA2, GOLGA6L7, TMEM191C, IQCF4P, SPEM1, GOLGA6L10, ADAMTS17, LRRC37A11P, RNF38,
ZDHHC19, CCDC185, GOLGA6L2, CYMP, GOLGA6L22, MROH2B, RP11-578F21.4, OR7E101P, FAM186A, SLC6A10P, SPMAP1, RP11-244K5.6, HSPA1L, LMNTD2, RP11-147L13.7, TBC1D29P, AKAP1, ZDHHC20P1, NPIPB4, FAM90A1, RP11-504G3.4, KRT33A, HOMER2P2, RP11-100G15.12, MS4A6E,
TBC1D3G, CCDC196, HCN4, CTB-134H23.2, TBC1D3B, GOLGA8F, GALNTL5, CEP152, PRSS51, USP6, FAM153A, SSUH2, GOLGA2P6, POU2AF3, PCSK4, RP11-566K19.9, AKAP3, AC018638.1, GOLGA6C, TGM7, VCY, VCY1B, RP11-74E24.2, CYLC2, GOLGA6L17P,
ENAM, GOLGA8G, LOXHD1, C22orf31, RP11-271K11.5, RFPL3S, RP11-974F13.5, SIGLECL1, ZC3H10, MARCHF10, SPMAP2, AC011406.2, FBXO39, CCDC63, GOLGA6L5P, DCAF1, NXPE2, CCER1, H1-9P, CBY2, SPATA32, ANKRD30BP3, TEX38, GOLGA8K, GTF2IP9
